# TCF7L2-21901280-H4IIE-RAT

Organism: Rattus norvegicus (genes given as human orthologs)
Source: Harmonizome dataset ChEA Transcription Factor Targets 2022
Set type: transcription factor
Association: target gene-transcription factor associations from low-throughput or high-throughput transcription factor functional studies
Measurement: association by data aggregation

Genes (806):
AATF, ABCC3, ABCC5, ABCD3, ABR, ABT1, ABTB2, ACBD5, ACBD6, ACO2, ACOT1, ACTN1, ADAM2, ADCK1, ADCY1, ADH5, ADIPOR1, ADK, ADM, ADORA1, ADRB3, AEBP2, AFF1, AGAP1, AGAP3,
AGMAT, AK4, AKAP13, AKIRIN1, AKTIP, ALAD, ALCAM, ALDOA, AMOTL2, AMPH, ANKRD13A, ANO6, AP1AR, APAF1, APOC4, ARF3, ARF6, ARHGAP12, ARHGAP26, ARHGEF1, ARID4A, ARL8B, ARMC8, ARNT2, ASAH1,
ASAP1, ASB13, ASNSD1, ASS1, ATG16L2, ATG2A, ATM, ATP10A, ATP11A, ATP1A2, ATP2B2, ATP6V0A4, ATP6V0E2, AXIN2, AZGP1, B3GALT4, B4GALNT1, B4GALT1, B4GALT6, BACH2, BAG3, BAIAP2L1, BAZ1B, BCAS1, BCAS3,
BCL2, BCL9L, BHLHE40, BIRC2, BMP6, BOD1, BRI3, BRPF1, BSG, BTC, BTD, C9, CACNA1B, CACNA1C, CACNA2D1, CALD1, CAMLG, CAST, CBLC, CCDC22, CCDC42, CCDC59, CCDC91, CCDC93, CCL15,
CCND1, CCNG2, CCNT1, CCR7, CCS, CCT6B, CD163L1, CD164, CD247, CD300LF, CD99L2, CDH2, CDK2AP2, CDK5RAP1, CDK6, CDKN1A, CDKN1B, CDKN2AIP, CEL, CHCHD6, CHD2, CHIC2, CHMP4C, CHPF, CIT,
CKAP2, CLIP1, CLN8, CLPTM1, CLRN2, CMBL, CMIP, CNTNAP4, COBL, COIL, COTL1, COX11, COX16, CPS1, CPT1A, CREB3L2, CREBL2, CRIM1, CRISPLD2, CS, CSRP3, CTBP2, CTSB, CTTNBP2NL, CUL2,
CUL9, CUTC, CXADR, CXCR5, CXXC1, CYB5R4, CYP27A1, DAB1, DAB2IP, DAD1, DAPP1, DCAF11, DCLK3, DDAH2, DDC, DDR2, DERL1, DGAT2, DHODH, DHX9, DIP2C, DIS3L2, DISP1, DLGAP1, DLGAP2,
DLL1, DLST, DMGDH, DNAJB12, DNAJB2, DNM3, DOC2A, DOCK6, DOCK8, DOCK9, DOHH, DOT1L, DPP6, DPYD, DSTN, DUSP6, DUT, DYM, DYNC2H1, DYNC2LI1, DYNLL1, ECE1, EDEM3, EEFSEC, EFEMP1,
EGFR, EGLN3, EIF2B4, EIF2D, EIF3E, EIF4B, EIF4H, EIF5A, ELAVL3, ELFN1, ELK4, ELMO1, ENO1, ENTPD5, ENY2, EPHB1, EPHB2, EPHX1, ERCC6, ETF1, ETNK1, ETV6, EXD2, EXO1, EXOC4,
EXT1, F11R, FABP4, FAHD1, FAM107B, FAM110A, FAM168A, FAM174A, FAM20C, FANCC, FBP1, FBXO9, FBXW8, FCGBP, FECH, FEN1, FFAR1, FGGY, FIP1L1, FRMD8, FUT7, G3BP2, GABARAPL2, GABRD, GADD45A,
GAMT, GART, GAS6, GATAD2B, GBA1LP, GIPC1, GLDC, GLI2, GMNN, GNA12, GNAQ, GNB2, GNG7, GOLGA2, GOLT1A, GOLT1B, GOPC, GORASP2, GPAM, GPKOW, GPR107, GPR156, GPRC5C, GRAMD1A, GRAMD1C,
GRAP2, GRIK3, GRIN1, GRM8, GSDMA, GSX2, GTF3C3, GTPBP2, GTPBP3, GUF1, GYS2, HABP2, HAND1, HARBI1, HCRTR2, HDAC8, HEMK2, HGD, HGFAC, HHEX, HIGD1A, HIGD2A, HIP1, HIPK2, HIVEP1,
HNF1B, HNRNPU, HPCAL1, HPS4, HPX, HSCB, HSD11B1, HTRA1, HTRA2, IDE, IER3, IFFO2, IFNAR1, IFT54, IFT57, IGFBP1, IGSF9, IKBKB, IL17RE, IL20RB, IL33, ING3, INO80B, INSIG2, INTS7,
IQUB, IRS1, IRS2, ISCA1, ITPK1, ITPR1, JMJD1C, JUNB, KCNB2, KCNK3, KDM5B, KIF16B, KIF26B, KISS1R, KLF15, KLHDC2, KLHL36, KLHL7, LAMC1, LANCL2, LAX1, LCA5L, LDLRAP1, LECT2, LEF1,
LGR5, LHFPL2, LIN7C, LIPC, LMCD1, LMO7, LPIN1, LRCH4, LRP4, LRRC20, LRRK1, LYG1, LYRM1, LYZL1, MAD1L1, MAD2L1, MAGI1, MAGOHB, MAP3K13, MAPKAPK2, MAT1A, MAX, MBD2, MBD6, MBL2,
MBLAC1, MCC, MCM10, MCRS1, MCTS1, MDFIC, MDH1B, MECR, MEIG1, MEIS1, MGAT4A, MGLL, MGRN1, MGST1, MKLN1, MLANA, MLST8, MMD, MNS1, MORF4L2, MORN5, MPDU1, MPST, MREG, MRFAP1,
MRPL1, MRPL14, MRPL30, MRPL47, MRPL52, MRPS27, MRPS31, MRRF, MSH3, MSH5, MTHFD2, MTHFS, MTMR14, MUC13, MUS81, MVD, MYO10, MYO16, MYO1B, MYOM2, MYPN, NADK, NCALD, NCOA4, NCOR2,
NCSTN, NDUFB4, NDUFS1, NDUFS6, NEDD9, NEFH, NFIA, NFIX, NHEJ1, NID2, NINJ2, NKX1-2, NMNAT3, NNT, NOL8, NOP56, NPTXR, NR4A2, NR5A2, NRAP, NSF, NSMCE2, NSUN7, NTRK2, NUP205,
NUP93, OAT, OCIAD1, OLFM4, OLFML2A, ONECUT1, OPA1, OPTC, OPTN, ORMDL3, OSTF1, OTUD5, P4HA2, PAH, PAK1, PALMD, PANX1, PAPOLG, PARD3, PARD3B, PARP3, PASK, PAX2, PBLD, PBX1,
PBX3, PCBP3, PCDH7, PCGF1, PCK1, PCMT1, PDE10A, PDE4B, PDE4D, PDE6A, PDE7B, PDE8A, PDGFC, PDIA5, PDK4, PDS5B, PER2, PHKA2, PHLPP1, PHYH, PIGN, PIGQ, PIK3AP1, PIK3C2B, PIM1,
PIR, PITPNB, PKD2L2, PLA2G12A, PLA2G6, PLA2R1, PLB1, PLBD1, PLCB1, PLEC, PLEKHA8P1, PLOD2, PLOD3, PMM2, PODXL, POLG, POPDC2, POR, POU2F3, PPA2, PPIB, PPIL1, PPME1, PPP1R15A, PPP1R15B,
PPP1R9B, PPP3CA, PRCC, PRCP, PRICKLE1, PRICKLE2, PRKAG2, PRKAR1B, PRKCA, PRKCD, PRKCZ, PRKD3, PRMT1, PROM1, PRP4K, PRPSAP2, PRTFDC1, PSAP, PSD4, PSEN1, PSMB1, PSMB5, PSMC2, PSMC6, PSME2,
PSPH, PSTPIP1, PTAR1, PTEN, PTH1R, PTMA, PTOV1, PTPN14, PTPN4, PTPRA, PTPRJ, PTPRK, PTPRO, PTPRZ1, QPRT, RAB11FIP2, RAB11FIP4, RAB17, RAB8A, RABGGTA, RABL3, RAD51AP1, RAI14, RAPSN, RB1,
RBBP5, RBCK1, RBM33, RBM47, RBMS1, RECQL4, RELL1, REN, RERE, RFTN1, RGN, RHBG, RHEBL1, RIN2, RNASEH2A, RNASEH2B, RNF152, RNF19B, RNF2, RNF216, RNF43, ROBO1, ROR1, RORA, ROS1,
RP2, RPL10A, RPL22, RPL23A, RPL34, RPLP1, RPS24, RPS5, RRAS2, RRP1, RTN3, RUMY1, RUVBL1, SACK1D, SAMD12, SARNP, SCAMP1, SCARB2, SCFD1, SCLY, SCML4, SCN4A, SCRIB, SEC23A, SEMA3E,
SEMA3F, SEMA4A, SEMA4G, SEMA5B, SEPHS2, SF3B2, SF3B3, SFMBT2, SGPP2, SH2D2A, SH3BGRL, SH3BP2, SH3BP5, SH3PXD2A, SH3RF1, SHANK2, SHC2, SKAP1, SLC10A2, SLC11A1, SLC12A3, SLC13A4, SLC16A10, SLC16A7, SLC1A2,
SLC22A1, SLC22A23, SLC25A25, SLC25A32, SLC25A42, SLC27A3, SLC30A1, SLC30A10, SLC30A9, SLC34A1, SLC39A11, SLC39A14, SLC52A1, SLC6A12, SLC6A3, SLC6A6, SLC7A2, SMAD7, SMARCAL1, SMARCC1, SMPD3, SMURF1, SNCG, SOD2, SORCS2,
SORD, SOX6, SPATA3, SPG21, SPINK8, SPMAP2, SPPL2A, SPRED1, SRF, SRGAP3, SRPK2, SS18L1, SSBP3, SSH2, SSR2, STARD10, STARD13, STAT1, STK3, STS, SUFU, SUPT4H1, SYT1, TACC1, TAF1,
TAF10, TASP1, TAT, TBC1D2, TBC1D21, TBC1D22B, TBC1D8, TCF20, TCF4, TCP11L2, TDG, TEAD1, TEC, TECPR1, TECTB, TEF, TFRC, THADA, THAP4, THRA, THSD1, TM7SF3, TM9SF4, TMCO1, TMEM164,
TMEM184B, TMEM38A, TMEM41B, TMLHE, TMPRSS11B, TMPRSS6, TMTC4, TNIK, TNKS, TNNT1, TOM1, TOMM40, TOP3B, TOPORS, TOX, TPCN2, TPK1, TRAF3IP2, TRAIP, TRAK2, TRIM10, TRIM23, TRMT1, TRMT11, TRPV2,
TSGA10, TST, TTC27, TTLL12, TUSC2, TWF1, TXLNB, TXN2, TXNDC17, UBAP1, UBE2E2, UBL3, UBTD1, UCK2, UFSP2, UGT1A6, USP42, USP6NL, USPL1, VANGL1, VDAC2, VEGFA, VGLL4, VPS37C, VTI1A,
WASL, WDR70, WDR91, WDTC1, WNT1, WSB1, WWC2, WWOX, WWTR1, XKR5, XKR7, XPO1, YAF2, YEATS2, ZBTB20, ZBTB40, ZC3H11A, ZDHHC15, ZDHHC4, ZDHHC9, ZFAND6, ZFAT, ZMIZ1, ZNF23, ZNF292,
ZNF503, ZNF516, ZNF622, ZNF668, ZNF703, ZNF775

Study: PMID:21901280
